Organism: Mus musculus
Source: miEAA, Cellular miRNAome Highly expressed mature

microRNAs (5):
mmu-let-7i-5p, mmu-miR-143-3p, mmu-miR-148a-3p, mmu-miR-100-5p, mmu-miR-21a-5p

microRNA set: Highly expressed in Stem cell adipose derived
